regulation of IRE1-mediated unfolded protein response
Canis lupus familiaris, Gene Ontology annotations

Any process that modulates the frequency, rate or extent of the IRE1-mediated unfolded protein response.

Identifier: GO:1903894
Synonyms: regulation of endoplasmic reticulum unfolded protein response; IRE1 signaling; regulation of IRE1 branch of UPR; regulation of UPR signaling by IRE1 stress sensor
Parent terms: is a regulation of endoplasmic reticulum unfolded protein response
Regulates: regulates IRE1-mediated unfolded protein response
Child terms with annotated genes: negative regulation of IRE1-mediated unfolded protein response (2); positive regulation of IRE1-mediated unfolded protein response (2)
Aspect: biological process
Evidence codes: IEA electronic annotation

Genes annotated directly (3):
- COPS5 (COP9 signalosome subunit 5): involved in, IEA
- FICD (FIC domain protein adenylyltransferase): involved in, IEA
- HSPA5 (heat shock protein family A (Hsp70) member 5): involved in, IEA

Further genes annotated to more specific terms (4):
AGR2, BFAR, DDRGK1, TMEM33
